Phase 2 - plateau phase
Homo sapiens, miEAA, miRPathDB Reactome mature

microRNAs (2):
- hsa-miR-208a-3p
- hsa-miR-208b-3p
